# PMC9744938-DataSheet1.PDF-2-MAPK3 MAPK3

Organism: Homo sapiens
Source: Enrichr library Rummagene kinases
Set type: gene sets mined from supplementary tables of open-access papers
Resource: https://rummagene.com/

Genes (39):
CHKA, PPP2R2C, DUSP3, GLRX, CDK5R1, DUSP7, SULF1, MECOM, CSF1R, CD79B, ADCY5, SPI1, NKX2-3, STAT5B, CD247, PLA2G5, UBASH3A, TREM1, PLCE1, PTPN18, DUSP9, DUSP2, MC1R, ELF1, ATE1,
DRD2, BRAF, TBXA2R, IFNAR1, MGAT5, APOC1, JAK1, GRM4, RHOB, PTGER4, POR, PROC, MFN2, PRKAB1

Study: PMC9744938
